microRNA set: UGGCUAU
Species: Sus scrofa
Database: miEAA, miRBase Seed family mature

microRNAs (1):
ssc-miR-376b
